IONOMYCIN
Homo sapiens, DGIdb

Targets (9):
- CXCL8 (C-X-C motif chemokine ligand 8): NCI
- PIK3CG (phosphatidylinositol-4,5-bisphosphate 3-kinase catalytic subunit gamma): NCI
- NR4A1 (nuclear receptor subfamily 4 group A member 1): NCI
- CAMK2B (calcium/calmodulin dependent protein kinase II beta): NCI
- PLAU (plasminogen activator, urokinase): NCI
- NFE2L2 (NFE2 like bZIP transcription factor 2): NCI
- BDNF (brain derived neurotrophic factor): NCI
- TGM2 (transglutaminase 2): NCI
- CD5 (CD5 molecule): NCI
